Organism: Homo sapiens
Source: DISEASES (Jensen lab), knowledge channel; confidence from 1 to 5

Genes annotated directly (3):
- FGA (fibrinogen alpha chain): confidence 5, MedlinePlus
- FGB (fibrinogen beta chain): confidence 5, MedlinePlus
- FGG (fibrinogen gamma chain): confidence 5, MedlinePlus

Term: congenital afibrinogenemia
A blood coagulation disease that is characterized by an impaired blood clotting resulting from a lack deficiency of a the fibrinogen protein (coagulation factor I).
Identifier: DOID:2236
Synonyms: afibrinogenemia; AFIBRINOGENEMIA, CONGENITAL; afibrinogenemias; Congenital Afibrinogenaemia; Congenital Afibrinogenaemias; Congenital Afibrinogenemias
Parent terms: is a autosomal recessive disease; is a physical disorder; is a hemorrhagic disease; is a Inherited Blood Coagulation Disease; is a Coagulation Protein Disorders
